infectious mononucleosis
Drosophila melanogaster, Alliance of Genome Resources disease annotations

A viral infectious disease that results in inflammation, located in pharynx, has material basis in Human herpesvirus 4 (Lymphocryptovirus humangamma4) and has symptom fever, has symptom fatigue, has symptom lymphadenopathy, and has symptom splenomegaly.

Identifier: DOID:8568
Synonyms: Filatov's disease; gammaherpesviral mononucleosis; Glandular Fever; monocytic angina; mononucleosis; Pfeiffer's disease
Parent terms: is a lymphoproliferative syndrome; is a Epstein-Barr virus infectious disease; is a leukocyte disease
Evidence codes: IEA electronic annotation

Associated genes (6):
- FoxP (Forkhead box P): marker via orthology, IEA based on FOXP3 (Hsa)
- GstT1 (Glutathione S transferase T1): implicated via orthology, IEA based on GSTT1 (Hsa)
- GstT2 (Glutathione S transferase T2): implicated via orthology, IEA based on GSTT1 (Hsa)
- GstT3 (Glutathione S transferase T3): implicated via orthology, IEA based on GSTT1 (Hsa)
- GstT4 (Glutathione S transferase T4): implicated via orthology, IEA based on GSTT1 (Hsa)
- Sod2 (Superoxide dismutase 2 (Mn)): implicated via orthology, IEA based on SOD2 (Hsa)
